Phenotype: abolished L-aminoadipate-semialdehyde dehydrogenase activity
Species: Schizosaccharomyces pombe
Database: PomBase single-locus phenotype annotations
Description: A molecular function phenotype in which L-aminoadipate-semialdehyde dehydrogenase activity is absent.
Identifier: FYPO:0004908
Synonyms: abolished alpha-aminoadipate reductase activity; L-aminoadipate-semialdehyde dehydrogenase activity abolished
Parent terms: is a abolished catalytic activity; is a abnormal L-aminoadipate-semialdehyde dehydrogenase activity

Genes whose perturbation gives this phenotype (2):
- lys1 (aminoadipate-semialdehyde dehydrogenase): lys1-S916A (amino_acid_mutation, Not assayed or wild type, Enzyme assay data) PMID:15546125; lys1-G913A (amino_acid_mutation, Not assayed or wild type, Enzyme assay data) PMID:15546125; lys1-S916T (amino_acid_mutation, Not assayed or wild type, Enzyme assay data) PMID:15546125
- lys7 (alpha-aminoadipate reductase phosphopantetheinyl transferase Lys7): lys7-E173D (amino_acid_mutation, Not assayed or wild type, Enzyme assay data) PMID:15546125; lys7-F93W (amino_acid_mutation, Not assayed or wild type, Enzyme assay data) PMID:15546125; lys7-N96D (amino_acid_mutation, Not assayed or wild type, Enzyme assay data) PMID:15546125; 10 more
